Set: RAD23A
Organism: Homo sapiens
Source: Harmonizome dataset MSigDB Cancer Gene Co-expression Modules
Set type: co-expressed gene
Association: gene-gene associations by co-expression of genes across collections of microarray samples
Measurement: gene expression by microarray or RNA-seq
RAD23 homolog A (S. cerevisiae). The protein encoded by this gene is one of two human homologs of Saccharomyces cerevisiae Rad23, a protein involved in nucleotide excision repair. Proteins in this family have a modular domain structure consisting of an ubiquitin-like domain (UbL), ubiquitin-associated domain 1 (UbA1), XPC-binding domain and UbA2. The protein encoded by this gene plays an important role in nucleotide excision repair and also in delivery of polyubiquitinated proteins to the proteasome. Alternative splicing results in multiple transcript variants encoding multiple isoforms. [provided by RefSeq, Jun 2012] (NCBI Entrez Gene Database, 5886)
Link: http://www.broadinstitute.org/gsea/msigdb/cards/MORF_RAD23A

Genes (409):
AATF, ACLY, ACOT7, ACP1, ACSL6, ACTR3, AFG3L2, AHSA1, AHSP, AK2, AKR7A2, ALAS2, ANAPC5, ANK1, ANP32A, ANP32B, AP2S1, AP3D1, AP3S1, ARF3, ATP5F1D, ATP5MC1, ATP5MC3, ATP5PF, ATP5PO,
ATP6AP1, ATXN10, BAG6, BAZ1B, BCAP31, BLVRB, BNIP3L, BSG, BUB3, BZW1, CA2, CAD, CALM3, CANX, CAP1, CAPZA1, CBX3, CCT2, CCT5, CCT7, CDC123, CDC16, CDC27, CEBPZ, CHD4,
CHERP, CHMP2A, CIAO1, CLIC2, CLPP, CLTA, COPE, COPS5, CROCCP2, CS, CSK, CSNK2B, CTBP1, CTDNEP1, CYC1, CYCS, DARS1, DCAF11, DCTD, DDOST, DDX1, DDX19A, DDX19B, DDX39A, DDX49,
DEAF1, DEK, DGKZ, DGUOK, DHCR7, DHX15, DHX38, DIAPH1, DKC1, DNAJC11, DNAJC8, DNAJC9, DNMT1, DOCK3, DR1, DRG1, DUT, DYNLL1, EDC4, EI24, EIF1AX, EIF1AY, EIF2AK1, EIF2S2, EIF3B,
EIF3E, EIF3H, EIF3I, EIF3K, EIF4A1, EIF4EBP2, EIF4H, ELOC, EPB42, EPRS1, ERCC5, ERMAP, ERP29, ESD, ESPL1, F8A1, FAM120A, FAM168B, FARSA, FBL, FBXO7, FBXO9, FECH, FH, FIBP,
FOXO3, FUS, G3BP2, GANAB, GARS1, GCN1, GLB1, GLO1, GLRX5, GMPS, GNB1, GNB2, GNG5, GOT2, GPAA1, GPN1, GTF2A2, GYPA, GYPB, GYPC, GYPE, H1-0, H2AZ1, H2AZ2, H4C3,
HADH, HADHA, HADHB, HAT1, HAX1, HBQ1, HCCS, HDAC1, HDAC2, HDDC2, HDGF, HMBS, HNRNPA2B1, HNRNPA3, HNRNPAB, HNRNPC, HNRNPD, HNRNPM, HNRNPR, HNRNPU, HNRNPUL1, HSPA9, HYOU1, IARS1, ICE1,
IDH3B, IDH3G, IFRD1, ILF2, ILF3, IMMT, IMPDH1, IRAK1, ISCA1, JTB, KARS1, KHDRBS1, KHSRP, KIFC1, KRIT1, LAGE3, LARP1, LMNB2, LRPPRC, LSM2, LSM4, LYPLA1, MAGOH, MAP2K2, MAP2K3,
MAPRE1, MARCHF8, MARK3, MCM2, MCM3, MCM6, MDC1, MDH1, MFAP1, MGRN1, MPP1, MRPL9, MRPS12, MRPS18B, MTCP1, MTDH, MTREX, NAA10, NARS1, NDUFA7, NDUFB3, NDUFC1, NDUFS2, NDUFS3, NDUFS4,
NDUFS5, NDUFS8, NDUFV1, NDUFV2, NFE2, NONO, NPM3, NRDC, NSD2, NSDHL, NSMAF, NUCLEOLIN, NUDC, NUDT1, NUDT4, NUP188, NUP205, OSBP2, PABPC4, PABPN1, PAPSS1, PARK7, PCLAF, PCMT1, PDHB,
PDIA6, PHB2, PIEZO1, PKN1, PMEL, PNP, POLA2, POLE3, POLR2A, POLR2I, POM121, PPID, PPIE, PPIF, PPIG, PPM1G, PPOX, PPP1CC, PPP2R1A, PPT1, PRDX3, PREP, PRKDC, PRPF31, PRPF8,
PRPS2, PRRC2C, PSMB2, PSMB7, PTDSS1, PTGES3, PTPN11, PUF60, R3HDM1, RAD23A, RAN, RANBP10, RBBP4, RBM38, RBMX, RFC4, RHAG, RHCE, RHD, RHEB, RNF123, RNF126, RNPEP, RNPS1, RO60,
RPIA, RPN1, RSL1D1, RUVBL2, SAFB, SCAMP3, SDHA, SDHB, SDHD, SEC24C, SELENBP1, SEM1, SERP1, SET, SF3A1, SF3A2, SF3B2, SKP1, SLBP, SLC12A3, SLC1A5, SLC22A4, SLC25A3, SLC3A2, SLC4A1,
SMARCC1, SMARCD2, SMC1A, SMNDC1, SMOX, SNCA, SNRNP200, SNRPA, SNRPA1, SNRPE, SNX3, SOD1, SPTA1, SPTB, SREBF2, SRP72, SRRM1, SRSF1, SRSF9, SSB, SSBP1, STARD7, SUMO1, SUMO2, TAF11,
TAL1, TARDBP, TARS1, TBL3, TCEA1, TCP1, TERF1, TEX261, TFDP1, TFDP2, THOP1, TIAL1, TM9SF2, TMCC2, TMED9, TNPO3, TOMM20, TOMM70, TOP1, TRAK2, TRAPPC3, TREX2, TRIM10, TRIM28, TSPAN5,
TSPO2, TTC1, TUBA3C, TUFM, TXNL4A, TYMS, U2AF1, UBA2, UBAC1, UBAP2L, UBE2L3, UBE2N, UBE2O, UPF3A, UQCRC1, UQCRFS1, UQCRH, UROD, VBP1, VDAC1, VDAC2, VDAC3, VPS26A, WDR1, XK,
XPO1, XPO7, XPOT, XRCC5, XRCC6, YARS1, YWHAQ, ZBTB35, ZWINT
